Organism: Homo sapiens
Source: Enrichr library BioPlex 2017
Set type: proteins that physically interact with the named protein or belong to its complex
Resource: http://bioplex.hms.harvard.edu/

Genes (10):
- AHCYL1 (adenosylhomocysteinase like 1)
- AHCYL2 (adenosylhomocysteinase like 2)
- CHAF1B (chromatin assembly factor 1 subunit B)
- CTU2 (cytosolic thiouridylase subunit 2)
- GGA1 (golgi associated, gamma adaptin ear containing, ARF binding protein 1)
- HOMER1 (homer scaffold protein 1)
- RASSF7 (Ras association domain family member 7)
- RGS3 (regulator of G protein signaling 3)
- SPATA24 (spermatogenesis associated 24)
- ZKSCAN1 (zinc finger with KRAB and SCAN domains 1)

Gene list: CEP72
